H2AK5ac_H9
Homo sapiens, Harmonizome dataset Roadmap Epigenomics Histone Modification Site Profiles

Set type: histone modification site profile
Association: gene-histone modification site profile associations by modification of histone near gene in cell or tissue
Measurement: histone DNA-binding by ChIP-seq

Genes (914):
AARS1, ABHD11, ABHD5, ABI2, ACO2, ACSF2, ACSM6, ACSS2, ACTA1, ADAMTS10, ADAMTS12, ADGRB1, ADH5, ADNP, ADORA1, AGBL1, AGPAT1, AIMP1, AKAP10, AKT1S1, ALDH16A1, ALG8, ALLC, ALS2CL, AMT,
ANKDD1A, ANKRD13C, ANKRD13C-DT, ANKRD24, ANKS1A, AP2A1, AP2M1, AP4M1, AP5S1, APBA2, APLNR, APOBEC3H, APOE, APOF, APPBP2, ARGLU1, ARHGAP45, ARHGEF2, ARHGEF4, ARL6IP1, ARL6IP4, ARL6IP6, ARMH1, ARRDC3, ASB16,
ASIC2, ASIC4, ASPDH, ATM, ATP11A, ATP1A1, ATP1B1, ATP2A1, ATP5MC2, ATP5PF, ATP6V0C, ATP6V0E2, ATP6V1A, ATPSCKMT, B4GALT7, BATF2, BBC3, BCL2L13, BCLAF1, BDNF-AS, BFAR, BID, BLCAP, BLOC1S6, BOC,
BPIFA1, BRCA2, BRD9, BSCL2, BTF3L4, BTG3, C10orf62, C14orf93, C15orf40, C1orf210, C1orf216, C1QC, C1R, C1RL, C9orf163, C9orf72, CA14, CACFD1, CACNB1, CACNB3, CACYBP, CAD, CALML3, CALML4, CALR,
CAMLG, CAP1, CAPN11, CAPN13, CAPN2, CAPZB, CARMN, CASP3, CBX3, CBX5, CCDC120, CCDC169, CCDC169-SOHLH2, CCDC80, CCDC87, CCDC9, CCNB1IP1, CCNG2, CCNP, CCR6, CCS, CCT6A, CD2AP, CDC123, CDCA7,
CDH3, CDIP1, CDK16, CDK4, CDK5, CDX2, CEMP1, CENPM, CENPQ, CEP41, CEP95, CERS5, CFAP100, CFAP157, CFAP97D1, CHCHD4, CHEK1, CHRNB1, CHST13, CIMAP1C, CIRBP, CISH, CLCN2, CLCNKB, CLDN19,
CLK4, CLN8, CNNM4, CNOT1, CNOT6, CNOT9, CNPY3, COG4, COL6A1, COMMD7, COMTD1, COQ8B, CORO1A, COX20, CPNE1, CRIPTO, CRY1, CRYBA2, CRYGB, CSNK1A1, CSNK1D, CSNK2A1, CSPP1, CSTF2T, CSTF3,
CTC1, CTDSP2, CTH, CTPS2, CUTA, CYTH2, DAGLA, DAP, DCAF6, DCTN6, DDAH1, DDX17, DDX6, DEAF1, DEF6, DEK, DEPDC1B, DERL2, DESI1, DESI2, DGLUCY, DHRS1, DHRS7B, DHX15, DHX8,
DIP2A, DMAC2L, DMTF1, DNAJA2, DNM1, DOC2GP, DPH3, DPPA4, DRC8, DSE, DUSP1, DYNLT2, DYNLT4, ECHDC1, EFNA1, EHMT1, EIF2A, EIF3D, EIF4A1, EIF4B, EIF4G2, ELOVL6, EMC1, EMC4, EMP2,
ENOPH1, EPHB3, ERVMER34-1, ESPN, ETV1, EXOC3L1, EXOSC8, FADD, FAM120B, FAM131C, FAT2, FBXL22, FBXO22, FDXACB1, FETUB, FGF4, FGF6, FGF8, FKBP5, FLII, FLJ21408, FMC1, FMN1, FNBP4, FNDC4,
FOXN1, FRAT2, FRMD4A, FTSJ3, FTX, G3BP1, GABPA, GABPB1-IT1, GAL3ST3, GARS1, GART, GCKR, GEMIN7, GIPC1, GJA1, GJA4, GLI2, GLUL, GMNN, GNAS-AS1, GPBP1, GPBP1L1, GPER1, GPHA2, GPR143,
GPR162, GPR3, GPR45, GPR68, GRAMD1A, GRIK4, GRK6, GSDMD, GTF2A1, GTF2H1, GTF2IRD1, GTPBP4, GUCA1B, GXYLT2, H1-0, H1-4, H1-5, H2BC12, H2BC14, H2BC3, H3C12, H3C7, H4C13, H4C3, HAND2,
HCRTR1, HDAC7, HELLS, HEXB, HEXIM1, HMGXB3, HNRNPA0, HNRNPA2B1, HNRNPDL, HNRNPF, HNRNPH1, HNRNPK, HNRNPU, HOXD11, HPN, HRG, HS2ST1, HS6ST2, HSP90AB1, HSPA4, HSPA5, HSPB8, HYAL3, ICAM1, ICE2,
IDH2, IDH3B, IER3, IFIT3, IFRD1, IGF2BP1, IGFBP6, IKBKE, IL4I1, IL6, IMPA2, INPP5J, INPP5K, IRF3, ITPKC, JADE1, JPT1, JPT2, KARS1, KCNK4, KDM5A, KDM5B, KLF1, KLHDC7A, KLHL42,
KLK11, KLK2, KMT5B, KMT5C, KNTC1, KRT18, KRTAP10-2, KRTAP10-6, KRTAP5-6, KRTAP5-9, KRTCAP2, KYAT3, L2HGDH, LAPTM4A, LARGE2, LCK, LDLRAD3, LEPROTL1, LFNG, LIAS, LIN28A, LIN7C, LINC00309, LINC01465, LINC01565,
LIPG, LMNB1, LOC100128288, LOC100129917, LOC100131691, LOC100271832, LOC100289361, LOC100422737, LOC100507053, LOC284865, LOC339874, LOC344967, LOC440028, LOC647323, LOC653712, LRBA, LRP2BP, LRRC55, LRRN1, LSM14A, LTAP1, MAGED2, MAGOHB, MAL2, MAMDC2,
MAN2B1, MAP4K1, MAP7D1, MAPK1IP1L, MAPKAPK3, MAPKAPK5-AS1, MAPKBP1, MARVELD1, MBD3, MBNL2, MCL1, MED29, MFAP2, MGMT, MIP, MIR1182, MIR1289-2, MIR130A, MIR135A2, MIR17HG, MIR1908, MIR202, MIR22HG, MIR3143, MIR3193,
MIR3661, MIR3691, MIR371A, MIR371B, MIR372, MIR3912, MIR4264, MIR4304, MIR4325, MIR4505, MIR4514, MIR4522, MIR4540, MIR4648, MIR4729, MIR4762, MIR517C, MIR570, MIR632, MIR641, MIR920, MIR92B, MIRLET7I, MIS12, MKKS,
MLXIP, MMP9, MMUT, MNT, MORF4L1, MPZ, MRAP2, MRGPRF, MRPL17, MRPS15, MRRF, MRTO4, MSANTD1, MSH2, MSLNL, MST1R, MT1IP, MTA1, MTAP, MTF2, MUC12, MUCL3, MX2, MYBPC2, MYCBPAP,
MYEOV, MYH14, MYH7, MYL5, MYL6, MYO1E, MYO1G, MYO7A, MYOZ3, N4BP2, NAA25, NAA80, NADK2, NAGLU, NAP1L4, NASP, NAXD, NDUFA9, NDUFS3, NECTIN2, NFASC, NHERF2, NIPSNAP1, NKIRAS1, NOL3,
NOLC1, NOP58, NOP9, NOS3, NPAT, NPBWR2, NPM1, NPTN, NR1D2, NR1H3, NRADDP, NRBF2, NRDC, NRL, NRXN2, NTM, NTN5, NUDT15, NUDT16, NUP160, NUP210, NUP35, NUP62, NXPH2, NYX,
OCIAD1, OCSTAMP, ODF4, ONECUT3, OPN4, OR51M1, OR8B8, ORC1, ORC6, OSER1, OSR1, OSTCP1, OXNAD1, OXTR, PAF1, PAICS, PAK1, PAM16, PAPLN, PAPOLA, PAX1, PAX9, PCBP1-AS1, PCBP4, PCCA,
PCCB, PCDHGC4, PCNA, PCNA-AS1, PDCD1, PDLIM7, PELP1, PES1, PGAM2, PGPEP1, PHACTR3, PHF5A, PITPNM3, PITX1, PLA2G3, PLA2G6, PLCD1, PLEKHO1, PLEKHO2, PLIN5, PLK1, PLPP2, PLPPR2, PLS3, PLXND1,
PNN, PNPLA8, POLR2H, POLR2M, POP4, PPAT, PPDPF, PPID, PPP1R27, PPP2CA, PPP3CB, PPP4R3B, PRAC2, PRAM1, PRECSIT, PRIMPOL, PRKRIP1, PRMT5, PRNP, PRRT2, PRSS30P, PRSS37, PRSS3P2, PRTFDC1, PRX,
PSMB1, PSMB7, PSMC5, PSMD7, PSPH, PTAFR, PTGES3, PTGIS, PTGR2, PTN, PTP4A1, PURB, PWP1, PYCR3, PYM1, QPCTL, QSOX1, RAB11B, RAB38, RACK1, RAD51D, RAI14, RAN, RANGAP1, RAP1GAP,
RASSF2, RASSF8, RBBP4, RBL1, RBM12, RBM15B, RBM4, RBMXL1, RBPJ, RBPMS, RDH13, RFT1, RGS8, RHBDD2, RHBDD3, RHBDL3, RHOH, RIF1, RMI1, RMP64, RNASE1, RND3, RNF113B, RNF168, RNF175,
RNF183, RNF5P1, RNF7, RPH3A, RPL27, RPL32, RPL35A, RPL37, RPL37A, RPL5, RPL8, RPL9, RPRD1B, RPRD2, RPS13, RPS15, RPS19BP1, RPS8, RSPH6A, RSRC2, RTP1, S100A10, S100A2, S100A5, S100PBP,
SACK1G, SACS, SAE1, SART3, SCAND1, SCGB3A2, SDHC, SEC16A, SELENOF, SELENON, SEPTIN12, SEPTIN2, SERINC5, SERTAD3, SET, SETD9, SF3B1, SF3B3, SFN, SFR1, SFT2D1, SFTPD, SH3BP1, SHROOM2, SIDT2,
SIGLEC7, SIX3, SKIDA1, SLC12A8, SLC13A2, SLC22A17, SLC25A29, SLC25A33, SLC25A38, SLC25A47, SLC2A3, SLC34A2, SLC35B2, SLC35G6, SLC3A2, SLC43A3, SLC4A2, SLC6A19, SLC6A9, SLC7A7, SLC9A8, SMARCC2, SMC3, SMC5, SMG5,
SMIM14, SNAPIN, SNHG1, SNORA21, SNORA65, SNORD100, SNORD12B, SNORD29, SNORD30, SNORD31, SNORD46, SNORD55, SNORD93, SNORD95, SNRPA, SNRPD2, SNRPE, SOX14, SP1, SP4, SPATA31E1, SPRED3, SPRY4, SRF, SRL,
SRSF10, SRSF2, SRSF4, SRSF6, SRSF7, SS18L2, ST6GAL1, ST7, STAM, STON1, STON1-GTF2A1L, STXBP2, SUCO, SULT6B1, SUSD3, SYAP1, SYNCRIP, SYNE3, SYNGAP1, SYVN1, TADA3, TAGLN, TALDO1, TAMALIN, TAPBPL,
TBC1D17, TBL1X, TCN2, TCP11L2, TERF2IP, TFAP2A, TFAP2E, TFF3, THBS1, THBS2, THBS3, TIMM44, TJP2, TLCD1, TM7SF2, TMC8, TMEM119, TMEM154, TMEM165, TMEM167A, TMEM187, TMEM268, TMEM31, TMEM43, TMEM52,
TMEM53, TMEM74B, TMEM79, TMEM80, TMEM98, TMPO, TNFSF13, TNIK, TNKS2, TOB2, TOM1L1, TOMM40L, TP53, TRA2A, TRA2B, TRAPPC14, TRDMT1, TRIM22, TRIM29, TRIM46, TRIM59, TRIP11, TRIP13, TRIP6, TRPC4AP,
TSKU, TSLIG1, TSNARE1, TSPAN11, TSPYL1, TTC9C, TTI1, TUBB3, TUFT1, TXNDC12, TXNL1, TYW2, U2SURP, UBAP2, UBAP2L, UBB, UBE2B, UBE2M, UBE2Q2, UBE4B, UBOX5, UBR4, UCP2, UPP1, USE1,
USHBP1, USP2, USP34, USP37, USP43, USP44, USP7, UTP18, VPS35, VPS35L, VSIG10L, WDR33, WDR74, WDR81, WDR83, WIPF2, WNT3A, WSB1, XRCC4, XRCC6, XYLT2, YARS2, YEATS2, YTHDC1, YTHDF2,
YWHAE, YWHAG, YWHAZ, ZBED3, ZDHHC17, ZFAT, ZFP36, ZFP42, ZFYVE27, ZG16, ZIK1, ZNF146, ZNF202, ZNF207, ZNF24, ZNF292, ZNF3, ZNF300, ZNF335, ZNF358, ZNF418, ZNF460, ZNF462, ZNF512, ZNF516,
ZNF524, ZNF536, ZNF544, ZNF561, ZNF565, ZNF580, ZNF584, ZNF644, ZNF687, ZNF710, ZNF747, ZNF793, ZNF844, ZNF93
